central nervous system neuron development
Macaca mulatta, Gene Ontology annotations

The process whose specific outcome is the progression of a neuron whose cell body is located in the central nervous system, from initial commitment of the cell to a neuronal fate, to the fully functional differentiated neuron.

Identifier: GO:0021954
Parent terms: is a neuron development; part of central nervous system neuron differentiation
Child terms with annotated genes: forebrain neuron development (13); olfactory bulb interneuron development (3); central nervous system neuron axonogenesis (12)
Aspect: biological process
Evidence codes: IEA electronic annotation

Genes annotated directly: involved in, IEA (7):
TAOK1 NTRK2 MAP2 GBA2 BRINP1 NOVA2 PALS1

Further genes annotated to more specific terms (27):
- ARHGAP35 (Rho GTPase activating protein 35)
- ADAT2 (adenosine deaminase tRNA specific 2)
- PAFAH1B1 (platelet activating factor acetylhydrolase 1b regulatory subunit 1)
- SLIT2 (slit guidance ligand 2)
- LHX6 (LIM homeobox 6)
- NFIB (nuclear factor I B)
- SCYL2 (SCY1 like pseudokinase 2)
- PLXNA3 (plexin A3)
- LHX8 (LIM homeobox 8)
- B4GALT5 (beta-1,4-galactosyltransferase 5)
- OGDH (oxoglutarate dehydrogenase)
- ROBO1 (roundabout guidance receptor 1)
- SPAST (spastin)
- WNT5A (Wnt family member 5A)
- UQCRQ (ubiquinol-cytochrome c reductase complex III subunit VII)
- SEMA3E (semaphorin 3E)
- PLXNA1 (plexin A1)
- RAPGEF2 (Rap guanine nucleotide exchange factor 2)
- EPHA4 (EPH receptor A4)
- NDNF (neuron derived neurotrophic factor)
- C11H12orf57 (chromosome 11 C12orf57 homolog)
- SZT2 (SZT2 subunit of KICSTOR complex)
- ZMIZ1 (zinc finger MIZ-type containing 1)
- NRP2 (neuropilin 2)
- KIFBP (kinesin family binding protein)
- B4GALT6 (beta-1,4-galactosyltransferase 6)
- DRAXIN (dorsal inhibitory axon guidance protein)
